Organism: Gallus gallus
Source: Gene Ontology annotations
Aspect: molecular function
Evidence codes: IBA biological aspect of ancestor; IEA electronic annotation

Genes annotated directly (2):
- ATP7A (ATPase, Cu++ transporting, alpha polypeptide): enables, IEA; IBA
- ATP7B (ATPase copper transporting beta): enables, IEA; IBA

GO term: P-type monovalent copper transporter activity
Enables the transfer of a solute or solutes from one side of a membrane to the other according to the reaction: ATP + H2O + Cu+(in) = ADP + phosphate + Cu+(out).
Identifier: GO:0140581
Parent terms: is a copper ion transmembrane transporter activity; is a P-type ion transporter activity; is a ATPase-coupled monoatomic cation transmembrane transporter activity
